PMC8168470-Table 5.Xlsx-Casp-1 GSDMD Up-E-MTAB-7961-r
Homo sapiens, Enrichr library Rummagene signatures

Study: PMC8168470, E-MTAB-7961
Set type: gene sets mined from supplementary tables of open-access papers
Resource: https://rummagene.com/

Labelled up (25):
FAS, NUCB2, SCRN1, CALD1, CCS, DGKH, SDC1, CLIC4, CNN3, PLOD3, SDC4, GSTO1, ALDOC, CSRP1, LIX1L, AREG, ANXA3, DAG1, EFNB1, LAMC1, UPP1, TRIP6, STMN2, UCHL1, P4HA2
